# postsynaptic intermediate filament cytoskeleton

Organism: Xenopus tropicalis
Source: Gene Ontology annotations
Aspect: cellular component
Evidence codes: IBA biological aspect of ancestor

The intermediate filament cytoskeleton that is part of a postsynapse.

Genes annotated directly (3):
- ina (internexin neuronal intermediate filament protein alpha): is active in, IBA
- nefl (neurofilament light chain): is active in, IBA
- nefm (neurofilament medium chain): is active in, IBA

Identifier: GO:0099160
Parent terms: is a intermediate filament cytoskeleton; is a postsynaptic cytoskeleton
